# positive regulation of termination of RNA polymerase II transcription, poly(A)-coupled

Organism: Bos taurus
Source: Gene Ontology annotations
Aspect: biological process
Evidence codes: IEA electronic annotation

Any process that activates or increases the frequency, rate or extent of termination of RNA polymerase II transcription, poly(A)-coupled.

Genes annotated directly (2):
- PPP1CA (protein phosphatase 1 catalytic subunit alpha): involved in, IEA
- SETX (senataxin): involved in, IEA

Identifier: GO:2000806
Parent terms: is a positive regulation of termination of RNA polymerase II transcription; is a regulation of termination of RNA polymerase II transcription, poly(A)-coupled
Regulates: positively regulates termination of RNA polymerase II transcription, poly(A)-coupled
